uveitis
Saccharomyces cerevisiae S288C, Alliance of Genome Resources disease annotations

An uveal disease is characterized by inflammation of any of the layers of the uvea of the eye, which includes the iris, ciliary body, and choroid.

Identifier: DOID:13141
Synonyms: uveitides
Parent terms: is a uveal disease
Child terms with annotated genes: panuveitis (13)
Evidence codes: IEA electronic annotation

Associated genes (8):
- YLL053C (uncharacterized protein): marker via orthology, IEA based on Aqp1 (Rno)
- CAR1 (arginase): marker via orthology, IEA based on Arg1 (Rno)
- SSA1 (Hsp70 family ATPase SSA1): implicated via orthology, IEA based on HSPA1L (Hsa)
- AQY1 (Aqy1p): marker via orthology, IEA based on Aqp1 (Rno), Aqp4 (Rno)
- SSA2 (Hsp70 family chaperone SSA2): implicated via orthology, IEA based on HSPA1L (Hsa)
- SSA4 (Hsp70 family chaperone SSA4): implicated via orthology, IEA based on HSPA1L (Hsa)
- SSA3 (Hsp70 family ATPase SSA3): implicated via orthology, IEA based on HSPA1L (Hsa)
- ARG1 (argininosuccinate synthase): marker via orthology, IEA based on Ass1 (Rno)

Further genes annotated to more specific terms (13):
GCY1, SMF2, CTA1, PTP1, HMX1, SOD1, ARA1, SMF3, STE6, SMF1, YPR1, ECM14, CTT1
